# SYNOVITIS, GRANULOMATOUS, WITH UVEITIS AND CRANIAL NEUROPATHIES (disorder)

Organism: Homo sapiens
Source: DisGeNET, all sources
Class: Disease or Syndrome

Score 0.3 or more (1):
- NOD2 (nucleotide binding oligomerization domain containing 2)

Score below 0.1, mostly text-mined (32):
- CRP (C-reactive protein)
- CAPS (calcyphosine)
- IL1A (interleukin 1 alpha)
- IL1B (interleukin 1 beta)
- IL6 (interleukin 6)
- S100A12 (S100 calcium binding protein A12)
- TNF (tumor necrosis factor)
- CRK (CRK proto-oncogene, adaptor protein)
- MAPK14 (mitogen-activated protein kinase 14)
- IFNG (interferon gamma)
- IFNGR1 (interferon gamma receptor 1)
- NDUFS1 (NADH:ubiquinone oxidoreductase core subunit S1)
- NDUFS2 (NADH:ubiquinone oxidoreductase core subunit S2)
- MAPK1 (mitogen-activated protein kinase 1)
- NECTIN1 (nectin cell adhesion molecule 1)
- S100A1 (S100 calcium binding protein A1)
- S100A8 (S100 calcium binding protein A8)
- S100B (S100 calcium binding protein B)
- CCL11 (C-C motif chemokine ligand 11)
- CCL24 (C-C motif chemokine ligand 24)
- VEGFA (vascular endothelial growth factor A)
- EOS (eosinophilia, familial)
- AIMP2 (aminoacyl tRNA synthetase complex interacting multifunctional protein 2)
- NR1I2 (nuclear receptor subfamily 1 group I member 2)
- GRAP2 (GRB2 related adaptor protein 2)
- ATP6AP2 (ATPase H+ transporting accessory protein 2)
- NOD1 (nucleotide binding oligomerization domain containing 1)
- AHSA1 (activator of HSP90 ATPase activity 1)
- RNF19A (ring finger protein 19A, RBR E3 ubiquitin protein ligase)
- POLDIP2 (DNA polymerase delta interacting protein 2)
- NLRP12 (NLR family pyrin domain containing 12)
- NLRP3 (NLR family pyrin domain containing 3)

UMLS: C1861303
